GO term: protein localization to chromatin
Species: Caenorhabditis elegans
Database: Gene Ontology annotations
Description: Any process in which a protein is transported to, or maintained at, a part of a chromosome that is organized into chromatin.
Identifier: GO:0071168
Synonyms: protein localisation to chromatin
Parent terms: is a protein localization to chromosome
Child terms with annotated genes: protein localization to heterochromatin (1); protein localization to euchromatin (1)
Aspect: biological process
Evidence codes: IGI genetic interaction; IMP mutant phenotype

Genes annotated directly (6):
- bet-1 (Bromodomain-containing protein bet-1): involved in, IMP (has input htz-1; occurs in hermaphrodite somatic gonadal cell) PMID:24346701
- fem-3 (Sex-determination protein fem-3): involved in, IMP PMID:11702779
- mys-1 (Histone acetyltransferase Tip60 homolog): involved in, IGI with mys-2 PMID:20181741
- mys-2 (Histone acetyltransferase): involved in, IGI with mys-1 PMID:20181741
- oma-1 (CCCH-type zinc finger protein oma-1): involved in, IGI with oma-2 (has input air-2) PMID:11702779
- oma-2 (CCCH-type zinc finger protein oma-2): involved in, IGI with oma-1 (has input air-2) PMID:11702779

Further genes annotated to more specific terms (2):
- mrg-1 (Mortality factor related protein 1)
- melo-1 (Periphilin-1 C-terminal domain-containing protein;RRM domain-containing protein)
